Organism: Gallus gallus
Source: Gene Ontology annotations
Aspect: biological process
Further genes annotated only to more specific terms: 869
Evidence codes: IBA biological aspect of ancestor; IEA electronic annotation; ISS sequence or structural similarity

Genes annotated directly (1):
- LHX1 (LIM homeobox 1): involved in, IEA; ISS

Genes annotated directly: involved in, IEA (36):
PLXNA2, LRP5, TBX1, LRP4, RAB23, FZD3, ATVR1, TGFBR2L, TGFBR1, TGFB2, FAT1, WNT3, TBX6, FGF3, TGFBR2, WNT3A, RARA, STK4, ACVRL1, ACVR1B, RARB, HOXA1, COL6A1, PAX7, ACVR1C,
BMPR1B, A0A8V0ZIL0, EN1, ILK, COL18A1, BMPR1A, PAX3, CDC42, PAX6, KLHL12, NPHP3

Genes annotated directly: involved in, IBA (33):
ATOH8 FOXI1 ANKRD11 SMAD4 PITX1 FOXD3 SMAD7 SMAD5 FOXI3 FOXA1 LOC112530140 SMAD6 A0A8V0XBV1 PITX2 LOC121108244 SMAD2 LOC427656 A0A8V1ADP3 FOXB1 FOXA2 SMAD7B FOXL1 A0A8V0XX09 FOXE3 FOXQ1
A0A8V0YT17 LOC112530287 FOXD1 SMAD10 SMAD3 FOXE1 SMAD9 LOC769000

GO term: anatomical structure morphogenesis
The process in which anatomical structures are generated and organized. Morphogenesis pertains to the creation of form.
Identifier: GO:0009653
Synonyms: anatomical structure organization; morphogenesis
Parent terms: is a developmental process; part of anatomical structure development
Child terms with annotated genes: cell morphogenesis (311); morphogenesis of a branching structure (27); lymphangiogenesis (7); lens morphogenesis in camera-type eye (7); membranous septum morphogenesis (4); outflow tract morphogenesis (35); endocardium morphogenesis (3); heart valve morphogenesis (31); cardiac chamber morphogenesis (59); establishment of tissue polarity (5); hindgut morphogenesis (1); post-embryonic animal morphogenesis (1); animal organ morphogenesis (305); body morphogenesis (13); central nervous system morphogenesis (3); hindbrain morphogenesis (16); cerebellum morphogenesis (15); rhombomere morphogenesis (1); cranial nerve morphogenesis (9); cerebellar granular layer morphogenesis (5); cerebellar molecular layer morphogenesis (2); cerebellar Purkinje cell layer morphogenesis (8); cerebellar cortex morphogenesis (14); appendage morphogenesis (44); tube morphogenesis (240); ascending aorta morphogenesis (3); foramen ovale closure (1); limb joint morphogenesis (2); lymph vessel morphogenesis (9); post-anal tail morphogenesis (2); anatomical structure arrangement (7); embryonic morphogenesis (215); anatomical structure formation involved in morphogenesis (370); tissue morphogenesis (209); forebrain morphogenesis (1); cell projection morphogenesis (244); anatomical structure regression (5); retina morphogenesis in camera-type eye (23); head morphogenesis (12); face morphogenesis (10); cardiac septum morphogenesis (37); developmental growth involved in morphogenesis (47); apoptotic process involved in morphogenesis (3); iris morphogenesis (4); fungiform papilla morphogenesis (2); retina vasculature morphogenesis in camera-type eye (4); cerebellum vasculature morphogenesis (1); trabecula morphogenesis (16); renal system vasculature morphogenesis (4); kidney vasculature morphogenesis (4); ectodermal placode morphogenesis (2); beak morphogenesis (2); nephron morphogenesis (26); comma-shaped body morphogenesis (2); S-shaped body morphogenesis (3); glomerulus morphogenesis (4); craniofacial suture morphogenesis (3); atrioventricular canal morphogenesis (3); epicardium morphogenesis (1)
